Gene set: PMC8168470-Table 5.xlsx-Casp-4 GSDMS down-GSE120280-spleenTC-1
Species: Homo sapiens
Database: Enrichr library Rummagene signatures
Study: PMC8168470, GSE120280
Set type: gene sets mined from supplementary tables of open-access papers
Resource: https://rummagene.com/

Labelled down (12):
- ACTN1 (actinin alpha 1)
- BASP1 (brain abundant membrane attached signal protein 1)
- CD109 (CD109 molecule)
- GGACT (gamma-glutamylamine cyclotransferase)
- HMGN1 (high mobility group nucleosome binding domain 1)
- LAIR1 (leukocyte associated immunoglobulin like receptor 1)
- LAIR2 (leukocyte associated immunoglobulin like receptor 2)
- LDLR (low density lipoprotein receptor)
- NDRG3 (NDRG family member 3)
- PSD3 (pleckstrin and Sec7 domain containing 3)
- QPCT (glutaminyl-peptide cyclotransferase)
- UPP1 (uridine phosphorylase 1)
